adenocarcinoma; helicobacter infections; stomach neoplasms
Homo sapiens, Harmonizome dataset GAD Gene-Disease Associations

disease cluster belonging to disease group cancer (Genetic Association Database)

Set type: disease
Association: gene-disease associations curated from genetic association studies
Measurement: genetic association by data aggregation from genome-wide association and other genetic association studies

Genes (7):
HLA-DRB1, IL1B, HLA-DQA1, NOS2, IL10, IL1RN, TNF
